# Elevated circulating methysterol concentration

Organism: Homo sapiens
Source: Human Phenotype Ontology gene annotations

The concentration of a methysterol in the blood circulation is above the upper limit of normal.

Genes with this phenotype in their diseases (1):
- MSMO1 (methylsterol monooxygenase 1): microcephaly-congenital cataract-psoriasiform dermatitis syndrome (OMIM:616834)

Identifier: HP:6001113
Parent terms: is a Abnormal circulating lipid concentration
